CEBPG (CCAAT enhancer binding protein gamma) (part 2 of 4)
Homo sapiens, GTRD 20.06

Method: at least one ChIP-seq meta-cluster of the factor in the promoter, -1000 to +100 bp from the transcription start site

Bound genes, continued:
ENSG00000146147, ENSG00000148362, ENSG00000150526, ENSG00000151327, ENSG00000154874, ENSG00000156273, ENSG00000158169, ENSG00000158482, ENSG00000158747, ENSG00000159216, ENSG00000163156, ENSG00000163602, ENSG00000164616, ENSG00000165121, ENSG00000166272, ENSG00000167807, ENSG00000169084, ENSG00000169093, ENSG00000170919, ENSG00000172014, ENSG00000172974, ENSG00000173366, ENSG00000176124, ENSG00000176222, ENSG00000176654,
ENSG00000177337, ENSG00000179038, ENSG00000179141, ENSG00000180189, ENSG00000180385, ENSG00000181135, ENSG00000181222, ENSG00000182621, ENSG00000183122, ENSG00000183674, ENSG00000184220, ENSG00000185168, ENSG00000186301, ENSG00000186448, ENSG00000186854, ENSG00000187534, ENSG00000188002, ENSG00000188223, ENSG00000188459, ENSG00000196205, ENSG00000196295, ENSG00000196605, ENSG00000196826, ENSG00000196951, ENSG00000197099,
ENSG00000197536, ENSG00000197943, ENSG00000198106, ENSG00000198948, ENSG00000201827, ENSG00000203497, ENSG00000203709, ENSG00000203761, ENSG00000204055, ENSG00000204060, ENSG00000204121, ENSG00000204188, ENSG00000204860, ENSG00000204872, ENSG00000205215, ENSG00000205266, ENSG00000205794, ENSG00000206828, ENSG00000213025, ENSG00000213160, ENSG00000213201, ENSG00000213204, ENSG00000213228, ENSG00000213297, ENSG00000213525,
ENSG00000213561, ENSG00000213594, ENSG00000213778, ENSG00000213785, ENSG00000213888, ENSG00000213904, ENSG00000213946, ENSG00000214106, ENSG00000214289, ENSG00000214347, ENSG00000214439, ENSG00000214559, ENSG00000214646, ENSG00000214759, ENSG00000214796, ENSG00000214826, ENSG00000214900, ENSG00000214975, ENSG00000215067, ENSG00000215110, ENSG00000215154, ENSG00000215158, ENSG00000215447, ENSG00000215483, ENSG00000215878,
ENSG00000216324, ENSG00000216360, ENSG00000216621, ENSG00000217241, ENSG00000217372, ENSG00000217404, ENSG00000217643, ENSG00000217718, ENSG00000217746, ENSG00000217801, ENSG00000217862, ENSG00000218180, ENSG00000218363, ENSG00000218617, ENSG00000218732, ENSG00000219375, ENSG00000220139, ENSG00000220412, ENSG00000220614, ENSG00000220804, ENSG00000220848, ENSG00000220949, ENSG00000223398, ENSG00000223401, ENSG00000223458,
ENSG00000223473, ENSG00000223503, ENSG00000223620, ENSG00000223653, ENSG00000223716, ENSG00000223734, ENSG00000223745, ENSG00000223749, ENSG00000223768, ENSG00000223813, ENSG00000224032, ENSG00000224063, ENSG00000224078, ENSG00000224086, ENSG00000224093, ENSG00000224321, ENSG00000224366, ENSG00000224441, ENSG00000224466, ENSG00000224467, ENSG00000224505, ENSG00000224570, ENSG00000224579, ENSG00000224897, ENSG00000224916,
ENSG00000225080, ENSG00000225094, ENSG00000225138, ENSG00000225173, ENSG00000225205, ENSG00000225292, ENSG00000225442, ENSG00000225506, ENSG00000225511, ENSG00000225582, ENSG00000225650, ENSG00000225746, ENSG00000225760, ENSG00000225806, ENSG00000225880, ENSG00000225914, ENSG00000225969, ENSG00000226036, ENSG00000226160, ENSG00000226209, ENSG00000226242, ENSG00000226314, ENSG00000226445, ENSG00000226472, ENSG00000226580,
ENSG00000226664, ENSG00000226747, ENSG00000226773, ENSG00000226856, ENSG00000226965, ENSG00000227014, ENSG00000227028, ENSG00000227036, ENSG00000227118, ENSG00000227370, ENSG00000227482, ENSG00000227492, ENSG00000227508, ENSG00000227540, ENSG00000227543, ENSG00000227589, ENSG00000227634, ENSG00000227702, ENSG00000227706, ENSG00000227722, ENSG00000227775, ENSG00000227790, ENSG00000227813, ENSG00000227834, ENSG00000227842,
ENSG00000227925, ENSG00000227946, ENSG00000227959, ENSG00000227962, ENSG00000228044, ENSG00000228076, ENSG00000228234, ENSG00000228242, ENSG00000228274, ENSG00000228288, ENSG00000228293, ENSG00000228327, ENSG00000228330, ENSG00000228350, ENSG00000228354, ENSG00000228360, ENSG00000228393, ENSG00000228404, ENSG00000228432, ENSG00000228481, ENSG00000228589, ENSG00000228616, ENSG00000228620, ENSG00000228624, ENSG00000228695,
ENSG00000228700, ENSG00000228782, ENSG00000228791, ENSG00000228816, ENSG00000228837, ENSG00000228903, ENSG00000228917, ENSG00000228928, ENSG00000228952, ENSG00000229016, ENSG00000229020, ENSG00000229036, ENSG00000229119, ENSG00000229143, ENSG00000229167, ENSG00000229204, ENSG00000229303, ENSG00000229365, ENSG00000229400, ENSG00000229468, ENSG00000229539, ENSG00000229582, ENSG00000229612, ENSG00000229661, ENSG00000229692,
ENSG00000229716, ENSG00000229754, ENSG00000229766, ENSG00000229815, ENSG00000229862, ENSG00000229931, ENSG00000229947, ENSG00000230091, ENSG00000230121, ENSG00000230185, ENSG00000230187, ENSG00000230201, ENSG00000230216, ENSG00000230258, ENSG00000230295, ENSG00000230310, ENSG00000230428, ENSG00000230438, ENSG00000230530, ENSG00000230555, ENSG00000230570, ENSG00000230593, ENSG00000230595, ENSG00000230612, ENSG00000230647,
ENSG00000230658, ENSG00000230695, ENSG00000230710, ENSG00000230729, ENSG00000230783, ENSG00000230946, ENSG00000230952, ENSG00000231113, ENSG00000231124, ENSG00000231154, ENSG00000231160, ENSG00000231170, ENSG00000231196, ENSG00000231265, ENSG00000231294, ENSG00000231344, ENSG00000231542, ENSG00000231702, ENSG00000231703, ENSG00000231747, ENSG00000231822, ENSG00000231856, ENSG00000231916, ENSG00000231931, ENSG00000231933,
ENSG00000231988, ENSG00000232063, ENSG00000232104, ENSG00000232208, ENSG00000232342, ENSG00000232375, ENSG00000232445, ENSG00000232486, ENSG00000232504, ENSG00000232807, ENSG00000232874, ENSG00000232879, ENSG00000232909, ENSG00000232917, ENSG00000233025, ENSG00000233038, ENSG00000233044, ENSG00000233098, ENSG00000233211, ENSG00000233255, ENSG00000233292, ENSG00000233318, ENSG00000233381, ENSG00000233396, ENSG00000233487,
ENSG00000233492, ENSG00000233509, ENSG00000233672, ENSG00000233766, ENSG00000233780, ENSG00000233825, ENSG00000233851, ENSG00000233933, ENSG00000233995, ENSG00000234041, ENSG00000234062, ENSG00000234261, ENSG00000234340, ENSG00000234350, ENSG00000234352, ENSG00000234367, ENSG00000234391, ENSG00000234509, ENSG00000234617, ENSG00000234685, ENSG00000234690, ENSG00000234811, ENSG00000234927, ENSG00000234928, ENSG00000235020,
ENSG00000235035, ENSG00000235084, ENSG00000235115, ENSG00000235211, ENSG00000235243, ENSG00000235354, ENSG00000235371, ENSG00000235494, ENSG00000235497, ENSG00000235513, ENSG00000235790, ENSG00000235944, ENSG00000236053, ENSG00000236090, ENSG00000236107, ENSG00000236146, ENSG00000236168, ENSG00000236269, ENSG00000236292, ENSG00000236318, ENSG00000236333, ENSG00000236341, ENSG00000236352, ENSG00000236442, ENSG00000236456,
ENSG00000236519, ENSG00000236591, ENSG00000236646, ENSG00000236677, ENSG00000236712, ENSG00000236828, ENSG00000236857, ENSG00000237021, ENSG00000237027, ENSG00000237039, ENSG00000237054, ENSG00000237074, ENSG00000237166, ENSG00000237193, ENSG00000237265, ENSG00000237301, ENSG00000237319, ENSG00000237380, ENSG00000237398, ENSG00000237494, ENSG00000237525, ENSG00000237601, ENSG00000237643, ENSG00000237939, ENSG00000237940,
ENSG00000237945, ENSG00000237953, ENSG00000237978, ENSG00000238139, ENSG00000238150, ENSG00000239210, ENSG00000239218, ENSG00000239238, ENSG00000239280, ENSG00000239351, ENSG00000239405, ENSG00000239445, ENSG00000239804, ENSG00000239828, ENSG00000239944, ENSG00000240002, ENSG00000240050, ENSG00000240131, ENSG00000240216, ENSG00000240477, ENSG00000240790, ENSG00000240992, ENSG00000241057, ENSG00000241101, ENSG00000241146,
ENSG00000241295, ENSG00000241621, ENSG00000241627, ENSG00000241721, ENSG00000241932, ENSG00000242073, ENSG00000242154, ENSG00000242198, ENSG00000242337, ENSG00000242727, ENSG00000243024, ENSG00000243243, ENSG00000243280, ENSG00000243453, ENSG00000244036, ENSG00000244167, ENSG00000244255, ENSG00000244300, ENSG00000244301, ENSG00000244371, ENSG00000244382, ENSG00000244479, ENSG00000244627, ENSG00000244668, ENSG00000245322,
ENSG00000245330, ENSG00000245526, ENSG00000245552, ENSG00000245694, ENSG00000245750, ENSG00000245768, ENSG00000245904, ENSG00000245958, ENSG00000246250, ENSG00000246263, ENSG00000246334, ENSG00000246560, ENSG00000246889, ENSG00000247199, ENSG00000247317, ENSG00000247324, ENSG00000247373, ENSG00000247844, ENSG00000248050, ENSG00000248161, ENSG00000248192, ENSG00000248235, ENSG00000248245, ENSG00000248275, ENSG00000248456,
ENSG00000248461, ENSG00000248503, ENSG00000248538, ENSG00000248552, ENSG00000248635, ENSG00000248740, ENSG00000248867, ENSG00000248909, ENSG00000248916, ENSG00000249085, ENSG00000249096, ENSG00000249141, ENSG00000249240, ENSG00000249262, ENSG00000249264, ENSG00000249283, ENSG00000249345, ENSG00000249352, ENSG00000249372, ENSG00000249494, ENSG00000249540, ENSG00000249557, ENSG00000249572, ENSG00000249661, ENSG00000249673,
ENSG00000249740, ENSG00000249965, ENSG00000249985, ENSG00000250061, ENSG00000250202, ENSG00000250264, ENSG00000250362, ENSG00000250500, ENSG00000250602, ENSG00000250612, ENSG00000250770, ENSG00000250815, ENSG00000250940, ENSG00000251131, ENSG00000251164, ENSG00000251298, ENSG00000251445, ENSG00000251484, ENSG00000251675, ENSG00000251680, ENSG00000251682, ENSG00000251685, ENSG00000252192, ENSG00000252200, ENSG00000252211,
ENSG00000252409, ENSG00000252461, ENSG00000252550, ENSG00000252824, ENSG00000253047, ENSG00000253102, ENSG00000253196, ENSG00000253257, ENSG00000253374, ENSG00000253390, ENSG00000253394, ENSG00000253445, ENSG00000253535, ENSG00000253552, ENSG00000253553, ENSG00000253603, ENSG00000253695, ENSG00000253819, ENSG00000253843, ENSG00000253887, ENSG00000253952, ENSG00000253981, ENSG00000254067, ENSG00000254086, ENSG00000254091,
ENSG00000254104, ENSG00000254181, ENSG00000254233, ENSG00000254275, ENSG00000254286, ENSG00000254310, ENSG00000254553, ENSG00000254621, ENSG00000254638, ENSG00000254644, ENSG00000254678, ENSG00000254692, ENSG00000254732, ENSG00000254842, ENSG00000254850, ENSG00000254979, ENSG00000255122, ENSG00000255136, ENSG00000255182, ENSG00000255234, ENSG00000255236, ENSG00000255253, ENSG00000255254, ENSG00000255292, ENSG00000255400,
ENSG00000255439, ENSG00000255508, ENSG00000255517, ENSG00000255585, ENSG00000255606, ENSG00000255663, ENSG00000255730, ENSG00000255790, ENSG00000255835, ENSG00000255921, ENSG00000255933, ENSG00000255966, ENSG00000255977, ENSG00000256028, ENSG00000256100, ENSG00000256159, ENSG00000256164, ENSG00000256206, ENSG00000256514, ENSG00000256552, ENSG00000256566, ENSG00000256594, ENSG00000256637, ENSG00000256861, ENSG00000256950,
ENSG00000256966, ENSG00000256982, ENSG00000257097, ENSG00000257135, ENSG00000257327, ENSG00000257355, ENSG00000257379, ENSG00000257390, ENSG00000257433, ENSG00000257489, ENSG00000257512, ENSG00000257526, ENSG00000257767, ENSG00000257808, ENSG00000257830, ENSG00000257878, ENSG00000258026, ENSG00000258186, ENSG00000258230, ENSG00000258311, ENSG00000258325, ENSG00000258404, ENSG00000258457, ENSG00000258465, ENSG00000258504,
ENSG00000258539, ENSG00000258620, ENSG00000258677, ENSG00000258685, ENSG00000258793, ENSG00000258895, ENSG00000258924, ENSG00000258941, ENSG00000258957, ENSG00000259078, ENSG00000259130, ENSG00000259132, ENSG00000259164, ENSG00000259205, ENSG00000259215, ENSG00000259235, ENSG00000259238, ENSG00000259269, ENSG00000259319, ENSG00000259349, ENSG00000259354, ENSG00000259409, ENSG00000259418, ENSG00000259425, ENSG00000259467,
ENSG00000259474, ENSG00000259557, ENSG00000259573, ENSG00000259579, ENSG00000259637, ENSG00000259641, ENSG00000259661, ENSG00000259699, ENSG00000259702, ENSG00000259709, ENSG00000259738, ENSG00000259784, ENSG00000259844, ENSG00000259856, ENSG00000259943, ENSG00000260000, ENSG00000260057, ENSG00000260081, ENSG00000260156, ENSG00000260249, ENSG00000260328, ENSG00000260342, ENSG00000260404, ENSG00000260420, ENSG00000260430,
ENSG00000260475, ENSG00000260498, ENSG00000260519, ENSG00000260526, ENSG00000260657, ENSG00000260669, ENSG00000260729, ENSG00000260735, ENSG00000260778, ENSG00000260803, ENSG00000260860, ENSG00000260870, ENSG00000260914, ENSG00000260927, ENSG00000261067, ENSG00000261071, ENSG00000261144, ENSG00000261215, ENSG00000261220, ENSG00000261348, ENSG00000261416, ENSG00000261420, ENSG00000261423, ENSG00000261439, ENSG00000261496,
ENSG00000261514, ENSG00000261553, ENSG00000261612, ENSG00000261711, ENSG00000261717, ENSG00000261759, ENSG00000262001, ENSG00000262445, ENSG00000262495, ENSG00000262660, ENSG00000262691, ENSG00000262728, ENSG00000262772, ENSG00000262801, ENSG00000262879, ENSG00000262962, ENSG00000263020, ENSG00000263125, ENSG00000263212, ENSG00000263219, ENSG00000263293, ENSG00000263307, ENSG00000263809, ENSG00000263884, ENSG00000263934,
ENSG00000264093, ENSG00000264488, ENSG00000264538, ENSG00000264630, ENSG00000264772, ENSG00000264920, ENSG00000265099, ENSG00000265257, ENSG00000265799, ENSG00000266304, ENSG00000266501, ENSG00000266575, ENSG00000266604, ENSG00000266858, ENSG00000266904, ENSG00000266973, ENSG00000266997, ENSG00000267001, ENSG00000267002, ENSG00000267084, ENSG00000267120, ENSG00000267140, ENSG00000267154, ENSG00000267174, ENSG00000267185,
ENSG00000267228, ENSG00000267239, ENSG00000267261, ENSG00000267265, ENSG00000267314, ENSG00000267334, ENSG00000267335, ENSG00000267340, ENSG00000267376, ENSG00000267385, ENSG00000267422, ENSG00000267446, ENSG00000267486, ENSG00000267518, ENSG00000267598, ENSG00000267618, ENSG00000267634, ENSG00000267653, ENSG00000267676, ENSG00000267699, ENSG00000267733, ENSG00000267740, ENSG00000267741, ENSG00000267750, ENSG00000267751,
ENSG00000267874, ENSG00000267986, ENSG00000268107, ENSG00000268133, ENSG00000268163, ENSG00000268186, ENSG00000268230, ENSG00000268266, ENSG00000268272, ENSG00000268400, ENSG00000268455, ENSG00000268742, ENSG00000268744, ENSG00000268750, ENSG00000268758, ENSG00000268858, ENSG00000268903, ENSG00000269038, ENSG00000269054, ENSG00000269139, ENSG00000269145, ENSG00000269243, ENSG00000269388, ENSG00000269476, ENSG00000269519,
ENSG00000269533, ENSG00000269580, ENSG00000269755, ENSG00000269921, ENSG00000270090, ENSG00000270177, ENSG00000270299, ENSG00000270316, ENSG00000270330, ENSG00000270344, ENSG00000270419, ENSG00000270562, ENSG00000270719, ENSG00000270781, ENSG00000270876, ENSG00000270960, ENSG00000271040, ENSG00000271049, ENSG00000271057, ENSG00000271099, ENSG00000271220, ENSG00000271284, ENSG00000271299, ENSG00000271343, ENSG00000271350,
ENSG00000271404, ENSG00000271430, ENSG00000271443, ENSG00000271495, ENSG00000271536, ENSG00000271600, ENSG00000271714, ENSG00000271784, ENSG00000271853, ENSG00000271918, ENSG00000271959, ENSG00000271980, ENSG00000271991, ENSG00000272086, ENSG00000272162, ENSG00000272172, ENSG00000272259, ENSG00000272273, ENSG00000272384, ENSG00000272438, ENSG00000272476, ENSG00000272502, ENSG00000272525, ENSG00000272556, ENSG00000272645,
ENSG00000272662, ENSG00000272679, ENSG00000272693, ENSG00000272721, ENSG00000272752, ENSG00000272772, ENSG00000272869, ENSG00000272921, ENSG00000272994, ENSG00000273015, ENSG00000273066, ENSG00000273084, ENSG00000273106, ENSG00000273155, ENSG00000273171, ENSG00000273179, ENSG00000273259, ENSG00000273269, ENSG00000273272, ENSG00000273299, ENSG00000273345, ENSG00000273432, ENSG00000273654, ENSG00000273724, ENSG00000273734,
ENSG00000273763, ENSG00000274114, ENSG00000274242, ENSG00000274259, ENSG00000274381, ENSG00000274430, ENSG00000274760, ENSG00000274823, ENSG00000275161, ENSG00000275198, ENSG00000275294, ENSG00000275386, ENSG00000275395, ENSG00000275400, ENSG00000275406, ENSG00000275646, ENSG00000275674, ENSG00000275689, ENSG00000276179, ENSG00000276229, ENSG00000276386, ENSG00000276470, ENSG00000276520, ENSG00000276718, ENSG00000276721,
ENSG00000276755, ENSG00000276784, ENSG00000277072, ENSG00000277108, ENSG00000277408, ENSG00000277427, ENSG00000277611, ENSG00000277809, ENSG00000277967, ENSG00000278029, ENSG00000278050, ENSG00000278144, ENSG00000278400, ENSG00000278419, ENSG00000278482, ENSG00000278736, ENSG00000278862, ENSG00000278952, ENSG00000278953, ENSG00000278965, ENSG00000278966, ENSG00000278999, ENSG00000279007, ENSG00000279086, ENSG00000279109,
ENSG00000279114, ENSG00000279137, ENSG00000279174, ENSG00000279220, ENSG00000279233, ENSG00000279246, ENSG00000279259, ENSG00000279320, ENSG00000279330, ENSG00000279363, ENSG00000279407, ENSG00000279412, ENSG00000279446, ENSG00000279448, ENSG00000279472, ENSG00000279488, ENSG00000279489, ENSG00000279498, ENSG00000279539, ENSG00000279591, ENSG00000279650, ENSG00000279663, ENSG00000279672, ENSG00000279691, ENSG00000279692,
ENSG00000279695, ENSG00000279742, ENSG00000279799, ENSG00000279836, ENSG00000279841, ENSG00000279859, ENSG00000279862, ENSG00000279865, ENSG00000279879, ENSG00000279886, ENSG00000279901, ENSG00000279907, ENSG00000279925, ENSG00000279930, ENSG00000279940, ENSG00000279964, ENSG00000280010, ENSG00000280017, ENSG00000280023, ENSG00000280046, ENSG00000280057, ENSG00000280104, ENSG00000280139, ENSG00000280151, ENSG00000280161,
ENSG00000280178, ENSG00000280187, ENSG00000280193, ENSG00000280211, ENSG00000280220, ENSG00000280291, ENSG00000280302, ENSG00000280303, ENSG00000280331, ENSG00000280362, ENSG00000280367, ENSG00000280400, ENSG00000280426, ENSG00000280440, ENSG00000280603, ENSG00000280607, ENSG00000280734, ENSG00000280778, ENSG00000280852, ENSG00000281010, ENSG00000281126, ENSG00000281162, ENSG00000281571, ENSG00000281656, ENSG00000281855,
ENSG00000282682, ENSG00000282804, ENSG00000282885, ENSG00000282988, ENSG00000283155, ENSG00000283189, ENSG00000283208, ENSG00000283263, ENSG00000283299, ENSG00000283352, ENSG00000283390, ENSG00000283445, ENSG00000283549, ENSG00000283553, ENSG00000283563, ENSG00000283590, ENSG00000283619, ENSG00000283635, ENTPD1-AS1, ENTPD4, ENTPD6, ENTR1, EOLA1, EOLA1-DT, EP300,
EPAS1, EPB41, EPB41L4B, EPB41L5, EPC2, EPCIP-AS1, EPHA1, EPHA2, EPHB4, EPHX1, EPM2A, EPM2AIP1, EPO, EPOR, EPPIN, EPRS1, EPS15, EPS8, EPS8L3, ERAP1, ERBB2, ERBB3, ERBB4, ERC2, ERCC1,
ERCC4, ERCC5, ERCC6L2, ERCC6L2-AS1, ERG28, ERGIC1, ERGIC2, ERGIC3, ERI1, ERI2, ERICH1, ERLIN2, ERMARD, ERMN, ERRFI1, ERVE-5, ERVFRD-1, ERVK3-1, ESAM, ESAM-AS1, ESCO1, ESF1, ESPL1, ESPN, ESRP1,
ESRRA, ESYT1, ESYT2, ESYT3, ETF1, ETFDH, ETNK1, ETNK1-DT, ETNK2, ETS2, ETV4, ETV5, ETV6, EVA1A, EVA1A-AS, EVA1B, EVC2, EVI5, EVL, EVPL, EVPLL, EWSAT1, EWSR1, EXD1, EXD2,
EXD3, EXO1, EXOC2, EXOC3L1, EXOC3L4, EXOC6B, EXOSC3, EXOSC4, EXOSC5, EXOSC6, EXOSC7, EXOSC8, EXOSC9, EXT1, EXT2, EXTL1, EXTL2, EXTL3, EXTL3-AS1, EYA1, EYS, F10, F11R, F12, F13B,
F2, F5, F7, F8, FAAH2, FAAP20, FABP5P3, FABP5P6, FADD, FADS1, FADS3, FAF1, FAH, FAIM2, FAM107A, FAM107B, FAM110A, FAM111A, FAM111A-DT, FAM114A2, FAM117A, FAM120B, FAM131A, FAM133GP, FAM135A,
FAM135B, FAM13A, FAM149B1, FAM151B, FAM151B-DT, FAM153CP, FAM156A, FAM167A, FAM168A, FAM181A, FAM181A-AS1, FAM184A, FAM185A, FAM186A, FAM187A, FAM193A, FAM20C, FAM216A, FAM219A, FAM219B, FAM21EP, FAM222A-AS1, FAM227B, FAM228A, FAM228B,
FAM229B, FAM234A, FAM234B, FAM247B, FAM24B, FAM3B, FAM43A, FAM53B, FAM76A, FAM76B, FAM78A, FAM86B1, FAM86B2, FAM89A, FAN1, FANCA, FANCB, FANCD2, FANCI, FANCL, FANCM, FANK1, FANK1-AS1, FAR2, FAR2-AS1,
FARP1, FARP2, FARSA, FAS, FASLG, FASTKD3, FASTKD4, FAT1, FAXDC2, FBL, FBLIM1, FBLL1, FBLN1, FBN3, FBRS, FBXL12, FBXL13, FBXL17, FBXL18, FBXL20, FBXL4, FBXL5, FBXL9P, FBXO15, FBXO16,
FBXO17, FBXO22, FBXO24, FBXO25, FBXO27, FBXO3, FBXO31, FBXO32, FBXO38, FBXO4, FBXO46, FBXO48, FBXW11, FBXW7, FBXW9, FCF1, FCGR2A, FCGRT, FCHSD2, FCRLA, FDPS, FDPSP8, FDX1, FDX2, FDXR,
FEM1A, FER, FERMT2, FEZF1, FEZF1-AS1, FFAR2, FFAR3, FFAR4, FGA, FGB, FGD2, FGD3, FGD4, FGF14, FGF21, FGF9, FGFR1, FGFR2, FGFR4, FGG, FGGY, FGL1, FGR, FHAD1, FHL1P1,
FILIP1, FILIP1L, FIS1, FKBP14, FKBP15, FKBP1A, FKBP3, FKBP7, FKBP8, FKBP9, FKBPL, FKTN, FKTN-AS1, FLACC1, FLAD1, FLG-AS1, FLJ13224, FLJ33534, FLJ38576, FLNA, FLNB, FLOT1, FLRT3, FLT3LG, FLVCR1,
FLVCR2, FLYWCH1, FMC1, FMC1-LUC7L2, FMN1, FMNL1, FMNL3, FMO1, FMO4, FN1, FNBP1, FNBP4, FNDC3B, FNDC4, FNDC7, FNTB, FOCAD, FOS, FOSB, FOSL1, FOSL2, FOSL2-AS1, FOXA2, FOXF2, FOXG1,
FOXJ3, FOXM1, FOXN2, FOXN3, FOXO1, FOXP1, FOXP2, FOXQ1, FOXRED2, FPGS, FPR1, FRA10AC1, FRAS1, FRAT1, FREM1, FRG1, FRG1-DT, FRG1BP, FRG1CP, FRG1HP, FRMD4B, FRMD8, FRRS1, FRS3, FRYL,
FSD1, FSIP1, FSIP2, FST, FSTL4, FTL, FTX, FUNDC2, FUT1, FUT3, FUT5, FUT6, FUZ, FXN, FXR2, FXYD1, FXYD2, FXYD6, FXYD6-AS1, FYN, FZD4, FZD4-DT, FZD5, FZR1, G2E3,
G2E3-AS1, G3BP1, G6PC1, G6PC3, G6PD, GAB2, GAB3, GABARAP, GABARAPL1, GABBR2, GABPA, GABPB1, GABRE, GAD1, GADD45A, GADD45B, GADD45GIP1, GALE, GALK2, GALM, GALNT10, GALNT11, GALNT12, GALNT14, GALNT2,
GALNT4, GALNT7, GALNT9, GANC, GAPDH, GAR1, GAR1-DT, GARIN2, GARNL3, GARRE1, GARS1, GART, GAS2, GAS7, GAST, GATA2, GATAD2A, GATC, GATM, GBA1, GBE1, GBP1, GBP1P1, GBP2, GBP3,
GBP5, GC, GCA, GCC1, GCC2, GCC2-AS1, GCDH, GCHFR, GCKR, GCLC, GCLM, GCM1, GCNT2, GCNT3, GDAP2, GDF15, GDF9, GDI2, GDPD1, GDPD5, GDPGP1, GEMIN5, GEMIN6, GEMIN7, GET1,
GET3, GFER, GFI1, GFM1, GFM2, GFOD1, GFOD2, GFPT1, GFPT2, GFUS, GGA1, GGCT, GGH, GGNBP2, GGT1, GGT5, GHET1, GHITM, GHRHR, GHRL, GID8, GIGYF2, GIHCG, GIMAP5, GIN1,
GINM1, GINS1, GIPR, GLB1, GLCCI1, GLDN, GLG1, GLI1, GLI2, GLIPR1, GLIS2-AS1, GLOD4, GLOD5, GLRA1, GLRB, GLRX3, GLS2, GLT8D2, GLTPD2, GLUD1, GLUD1P2, GLYATL1, GLYCTK, GLYR1, GMCL1,
GMDS, GMDS-DT, GMFB, GMNN, GNA15-DT, GNAI2, GNAI2P2, GNAI3, GNAL, GNAS, GNAT1, GNB1L, GNB2, GNB4, GNB5, GNG4, GNG5, GNGT1, GNL1, GNL3, GNS, GOLGA1, GOLGA2, GOLGA4, GOLGA5,
GOLGA7, GOLGA8A, GOLIM4, GOLM2, GOLPH3, GOLT1A, GON4L, GON7, GORAB, GORASP2, GOSR1, GOT1, GOT1-DT, GPALPP1, GPAM, GPANK1, GPAT3, GPAT4, GPATCH11, GPATCH2L, GPATCH3, GPATCH4, GPBP1L1, GPC6, GPD1,
GPD1L, GPER1, GPHN, GPHRA, GPHRB, GPI, GPLD1, GPM6B, GPN1, GPN3, GPR108, GPR137, GPR146, GPR156, GPR160, GPR180, GPR35, GPR37L1, GPR6, GPR85, GPRC5B, GPRC5C, GPRIN3, GPS1, GPS2,
GPSM2, GPT, GPT2, GPX2, GPX5, GPX8, GRAMD1A, GRAMD1C, GRAMD2B, GRAP2, GREB1, GRHL2, GRIA2, GRIN3B, GRINA, GRIP2, GRIPAP1, GRK3, GRK3-AS1, GRM1, GRM2, GRWD1, GSDMC, GSDMD, GSE1,
GSK3A, GSPT1, GSTCD, GSTK1, GSTO1, GSTO2, GSX1, GSX2, GTF2A1, GTF2A1-AS1, GTF2E2, GTF2F1, GTF2F2, GTF2H2C, GTF2H3, GTF2I, GTF2I-AS1, GTF2IP12, GTF2IP4, GTF2IP9, GTF2IRD1P1, GTF3A, GTF3C1, GTF3C2, GTF3C2-AS2,
GTF3C3, GTPBP2, GTPBP3, GTPBP8, GUCA1A, GUCD1, GUCY2D, GUK1, GULP1, GUSB, GUSBP1, GUSBP11, GVQW3, GXYLT1, GYG1, GYPB, GYPC, GYS1, GZF1, H1-0, H1-9P, H2AC10P, H2AC15, H2AC16, H2AC17
